GO term: excitatory postsynaptic potential
Species: Caenorhabditis elegans
Database: Gene Ontology annotations
Description: A process that leads to a temporary increase in postsynaptic potential due to the flow of positively charged ions into the postsynaptic cell. The flow of ions that causes an EPSP is an excitatory postsynaptic current (EPSC) and makes it easier for the neuron to fire an action potential.
Identifier: GO:0060079
Synonyms: regulation of excitatory post-synaptic membrane potential
Parent terms: is a regulation of postsynaptic membrane potential; part of chemical synaptic transmission, postsynaptic
Aspect: biological process
Evidence codes: IEA electronic annotation

Genes annotated directly: involved in, IEA (66):
acc-1, acc-2, acc-3, acc-4, acr-10, acr-11, acr-14, acr-15, acr-16, acr-17, acr-18, acr-19, acr-2, acr-21, acr-25, acr-3, acr-6, acr-7, acr-8, acr-9, avr-14, avr-15, eat-2, exp-1, glc-1,
glc-2, glc-4, lev-1, lev-8, lgc-20, lgc-21, lgc-22, lgc-23, lgc-24, lgc-25, lgc-26, lgc-27, lgc-28, lgc-32, lgc-33, lgc-39, lgc-4, lgc-40, lgc-41, lgc-42, lgc-44, lgc-45, lgc-46, lgc-47, lgc-48,
lgc-49, lgc-50, lgc-51, lgc-52, lgc-53, lgc-54, lgc-55, lgc-56, lgc-57, lgc-58, mod-1, pbo-5, pbo-6, unc-29, unc-38, unc-63
